Organism: Mus musculus
Source: Alliance of Genome Resources curated wild-type expression
Aspect: anatomical structure

Genes expressed here (10):
- Acyp2 (acylphosphatase 2, muscle type): (TS23, RNA in situ) PMID:21267068
- Art5 (ADP-ribosyltransferase 5): (TS23, RNA in situ) PMID:21267068
- Chrng (cholinergic receptor, nicotinic, gamma polypeptide): (TS23, RNA in situ) PMID:21267068
- Des (desmin): (TS24, RT-PCR) PMID:22476899; (TS24, immunohistochemistry) PMID:22476899; 3 more
- Pygm (muscle glycogen phosphorylase): (TS23, RNA in situ) PMID:21267068
- Rapgef5 (Rap guanine nucleotide exchange factor (GEF) 5): (TS23, RNA in situ) PMID:31163262; (TS24, RNA in situ) PMID:31163262
- Tmem14c (transmembrane protein 14C): (TS23, RNA in situ) PMID:21267068
- Vim (vimentin): (TS24, RT-PCR) PMID:22476899; (TS24, immunohistochemistry) PMID:22476899; 2 more
- Zeb1 (zinc finger E-box binding homeobox 1): (TS22, RNA in situ) PMID:22350174; (TS24, RNA in situ) PMID:22350174
- Zeb2 (zinc finger E-box binding homeobox 2): (TS24, RNA in situ) PMID:22350174; (TS22, RNA in situ) PMID:22350174

Structure: mylohyoid
Identifier: EMAPA:25136
Parent terms: is a facial muscle; is a skeletal muscle
